# UPCISCC152

Organism: Homo sapiens
Source: Harmonizome dataset DepMap CRISPR Gene Dependency
Set type: cell line
Association: gene-cell line associations by sensitivity of cell line to gene knockdown
Measurement: relative cell proliferation

Oral Cavity Squamous Cell Carcinoma cell line (Cancer Dependency Map)

Genes (402):
ERMP1 SLC28A3 ANKRD46 DYNLT2B SLC7A14 C1orf141 SLC6A13 HSD11B1 FOXE1 ZNF491 FRG1 SLC25A29 CDC42EP1 FAM110C CRB2 ZNF513 PSAT1 SLC12A1 PCDHGB4 LRRC31 DCN INPP5F NAV1 INAVA PCMTD2
ZNF442 ZNF835 MTARC2 SORBS2 KRTAP10-8 MYT1 AHI1 PHF21B ACTL7A FAM114A1 MKI67 TEKTL1 CDKN2AIP DIP2A RHCG CAMK1G PRMT2 KLF7 DEAF1 SLC8A1 PRDX4 ARSA NXNL2 HRCT1 RSPH1
B3GALT2 IL9R DYNLT5 OR1I1 MTNR1A RTL9 BARHL2 GLI4 MXRA5 ANKRD62 ATOSA ZNG1A PCDHA6 CTXN2 ZER1 BNIP5 SBF2 IL1R2 DEFB126 IRX4 FLYWCH1 CD69 GJA4 KMO STX1A
TRHDE SOX2 MTARC1 CCDC185 HELB SLC6A9 SMURF1 EID1 GDF9 YLPM1 KLK10 C8orf33 BOC LRRC3 HABP4 MRTFA ZNF441 ZMYND11 DYRK1A LCN6 FMOD CALHM5 ATL3 CIZ1 NRSN2
RAD54L2 CDKN1C MEIOC ARMH1 ODF1 TMOD2 CLDN19 ASCL5 GABRG1 KHDRBS1 DIP2C SLC36A1 SIRPG SMARCD2 TRAF3IP2 MKX TOR1A ARHGEF38 MATN1 CD22 FAM53A SCRG1 TENT5B FGL1 FAM151A
SLC35F3 KRTAP5-5 PHGDH LY6K TACR3 ERI1 DIPK2B TFAP2C ELFN1 TPRN TAS2R9 KCNK4 GPATCH8 SLC27A1 NUP37 ZNF563 PTGFR TRPV3 MSRB2 NR1H3 ELAPOR1 HTR3C GCAT SLCO1A2 TNFSF10
FHL1 PNPLA7 ANHX PCDHA12 PIANP TNNI1 DOCK8 MYEF2 TMEM221 BRSK2 RABL6 SYCN IRAK3 MMD2 G0S2 MARK4 SLC25A48 RIMS2 SLC6A15 C9orf50 TRIM31 KIF21B ANKLE1 APOD OR9I1
GNG2 LOXL1 LAMA4 THPO MAFA DCAF15 PPEF2 GRM7 MAST1 CDCP1 ZSWIM1 DEFB129 FBXO43 RHEX GOLIM4 SLC1A4 ZNF317 FXYD2 NIPAL2 GSDMD TUBB6 DPYS SH3BP5L ACTRT3 LARP1
ORAI2 ZNF775 TEX12 SOBP CCDC50 ICA1 SOWAHD TTC39A CBLL2 PDCD6 INSL3 TGM7 GPR20 FAM194C UBE3A LUC7L2 TMEM71 EFNA3 MBD5 CXCL13 RPL22L1 NPBWR2 STH CYP26C1 ARRDC2
SLC11A1 TAS2R1 GUCA2B EDN2 ADGRF4 MARCHF10 NTN4 DDX19A FDXACB1 KIAA1614 OR4D1 EIF5A2 SH3PXD2A COL10A1 CAMKK1 PGAM5 DUSP18 METTL24 RANBP9 SP8 CD3G SNX22 FAM153A ZNF691 GPR135
DEFB128 C8B BROX OR4C15 THBS4 PTPRF PGRMC1 DLX5 DMRT3 SGSM3 MYO9B CIMIP2A ZNF319 KIF3A SLC52A3 CAPN9 SLC25A41 PPIG CCDC146 RGS10 RC3H1 ASB14 KRABD1 PHF11 FBXW9
SEPTIN10 ELMOD1 IL40 ING2 G2E3 ENTPD2 TMEM141 DLG4 DRC11 NTPCR SPTB ZNF433 ERBB2 FBP1 BEAN1 CLDN11 PLCB2 ACBD3 CENPX PCDHB6 PPP1R14C RGS19 CRYGS NCKAP5L CPAMD8
FAM219B NMUR2 RGS9BP NPTN CLDN23 MUC20 PTPN18 PABPC3 CPT1B NMNAT3 PLXNC1 NAGPA KCNC1 NLGN3 PHETA2 ALDH8A1 OR51A7 ROR2 CIRSR MYO18A CWF19L1 ZNF185 NFATC2IP KIAA1586 DNAJC10
GPR155 CCER1 CYP4F12 GRIA2 RNF123 IL20RA OAS3 TMPRSS11F CREB5 BMPR1A MCHR2 ZNF114 KREMEN2 EEF1D SLC51A FGA CTXN3 GAS1 TRIM9 TCHP THAP12 DEFB113 TUBB3 SLN FIGLA
SORCS3 YY2 CIB1 MIMS2 MFSD8 ADARB1 OR4D2 ZNF583 TCF21 BTBD9 RIDA FYCO1 SLF2 CCDC62 HOXD9 CCDC166 CEP164 INSYN2A SRMS CRACR2B CILK1 RD3 RAD21L1 TDRKH KPNA6
GPT ZFP41 AHRR SULT1C3 SGSM2 CYP27C1 FRMD7 SCGB2A1 LRRIQ1 TMEM239 PHKB AGAP1 PNMT FOXF2 TRIM63 ZKSCAN7 STYXL1 PKIB RLIG1 TRMO NWD1 FGF9 PNPLA1 TTC13 SLC45A2
PPP1R1B ZNF564

Link: https://depmap.org/portal/cell_line/ACH-001228
